HT1080
Homo sapiens, Harmonizome dataset DepMap CRISPR Gene Dependency

Link: https://depmap.org/portal/cell_line/ACH-000054
Set type: cell line
Association: gene-cell line associations by sensitivity of cell line to gene knockdown
Measurement: relative cell proliferation

Genes (314):
FOXR2, CT55, ARHGAP1, SRXN1, OR10G9, PRR29, PPM1J, ZNF16, FAM114A2, ZNF3, SLC66A3, LYSET, PRDX6, CXXC4, CALHM4, KASH5, DDR1, ABI1, RCE1, ROPN1, COL7A1, PUM2, TFE3, RIMS4, AIMP1,
IDH1, PLPP3, ASAH2, DNHD1, PCDHA7, SLC2A3, ZNF333, TPRG1L, RSU1, VAPA, ZNF205, FAM161B, PTP4A3, EPX, OR51Q1, OR51I1, PDK2, SPARC, KRTAP10-3, NRAS, KRT80, TSPOAP1, ZNF24, MUSTN1, SCRN1,
FOXC2, MAGEA6, GNPTAB, CDK5R2, OR2T8, MYCBP, PASD1, LYPD3, SELENON, MSANTD3, OR2B11, OR51E1, ZNF284, PDPR, SSUH2, ETV5, EIF2AK3, HOXB3, PHLPP1, POF1B, TUBA4A, RAET1G, PPP3CA, EIF2AK4, CEACAM8,
OR2Z1, PATE4, C1QL1, TAX1BP3, MARCHF11, HOXB5, DHRS1, MTMR3, REPS1, BRK1, PFKM, SLC1A3, SOHLH1, TNFRSF25, DNASE1L2, ARLN, USP19, RXFP1, CASKIN1, DMBX1, TNFRSF9, PLEK, HSBP1, CCDC182, SCRIB,
ACP3, VWA8, FLYWCH2, DND1, PRB2, TM6SF1, IKBIP, DMRTA1, ZMYND10, F2R, CCDC74B, OTOS, ID3, CDR2, TBC1D12, ARHGEF1, XPNPEP1, PAK2, SRI, GLUL, ATP7B, CCNT1, PSAP, MGAT2, ATP2C1,
MESD, FETUB, BRMS1L, PNRC2, PCED1B, TEC, INPP5B, PRKAR2B, RIPPLY3, STUB1, DRD2, CD80, TCAF1, ZFP3, CYP2D6, SFR1, EPSTI1, C9orf50, BCAT2, L3MBTL2, SPRING1, SHOC2, OR1L8, RSAD2, B9D1,
TMEM187, CLEC2D, ASS1, MAGEA12, MFSD1, C2CD4A, TRPV6, OR2A5, UNC13D, OR2M7, NPR2, TEX2, PIWIL4, MYLK3, MAGEF1, CDC37L1, ARHGEF28, CSPP1, UBB, FCSK, SPNS1, BEND4, BAIAP2L2, ITGAX, LMOD2,
CD44, PSG2, DHX40, MAPK1, GALNT18, MAGEA1, CD58, CTNNA1, CPE, PML, WNT9B, MAF, HTR2A, FKBP8, STRN4, STX6, ARC, FBXL2, FRAT2, INPP4A, DHRS4, SLC22A17, CDH2, ZER1, SDC3,
SLC16A6, SPG21, ZNF341, IFNA4, ERVFRD-1, PLOD3, KLHDC4, CSAD, RNF115, SCD5, ADRM1, FREM2, CNBP, PPP1R15A, ERMARD, RAB32, REG3G, TLE5, SIGLEC10, JUN, MELTF, GTF3C6, SPATA24, CYP4F11, C2orf69,
ITM2B, HEXD, MTMR4, EPG5, ARL8B, HOXB1, ADCY7, ZNF683, KRTAP4-8, CHSY3, SLC5A10, PGPEP1, KIF2C, FAM117A, ENAH, NDUFA10, NDUFC1, METTL15, POTEF, SPECC1L, LMO7, AKT1S1, RGPD4, NDUFB11, IRX4,
FAM47A, AQP12B, MSR1, CNDP2, FAM167A, PLCXD2, DLGAP5, ZNF34, PERP, BAG2, PLIN3, PPM1D, TMEM276, OAZ3, SCHIP1, GGA1, PFKFB4, HOXB6, CHCHD3, NAALADL2, NT5E, MXRA8, TM9SF4, DLD, ZFHX2,
ARSG, APOBEC3G, ANO7, UBE2Z, TRPV4, CD53, HLA-DMA, ATP6V0E1, OR13D1, CYP4X1, DPYSL3, ONECUT2, BMP6, TMED6, GPC6, LRIT3, ADGRF3, SOCS5, DENND6A, IHO1, KRTAP13-1, AMY2A, TEX29, SLX9, PRR11,
NLRP13, NDUFV2, DIDO1, ARNT2, LRRC37A3, CNOT8, TRABD, FASTKD3, F7, RNFT1, RASA4, ZNF251, BMP3, UCK1
